Factor: ETV2 (ETS variant transcription factor 2)
Species: Homo sapiens
Database: ChIP-Atlas target genes
Method: ChIP-seq peaks within 1 kb of the transcription start site, averaged over public experiments; at most 1,000 genes are listed

Genes ranked by mean peak score (519):
KRABD2, MT2A, RPS28, NDUFA7, PABPC1, GABPB1, TRIP12, TAF1B, RPS19, NDUFS3, KBTBD4, POMP, SSR2, FKBP1A, RGP1, GBA2, HDDC2, ARF1, RAC1, CHPF2, SELENOH, CCZ1, PALB2, DCTN5, RPF1,
E2F4, USE1, SHANK3, CCAR2, TATDN1, NDUFB9, SRCAP, LOC730183, PURB, BNC1, FEV, SEC14L1, TLE4, STAMBPL1, CD2BP2, XPOT, EXOSC3, TPRKB, GOSR2, SLX1B, SLX1A, BOLA2-SMG1P6, BOLA2B, BOLA2, USP4,
RAI14, SKIC2, NELFE, EXOC6, ARPC2, MPPE1, SLC35H1, POLR2J3, GRPEL2, SENP1, PFKM, C2CD4B, SNU13, PRDM10, PPFIBP2, FLOT1, FBXW2, IPPK, UBR7, SLC39A8, GON7, CFAP298-TCP10L, CFAP298, ZNF622, ALDH9A1,
SNCG, SDHAF2, CPSF7, MINDY3, RIPK1, ARHGAP25, KLHL20, ZNF557, BCL6B, TAF12, SRPRA, ARPC3, TBL3, ZNF45, PIGW, PEX2, MYO19, MVB12A, HDHD2, MAPK8IP3, BACC1, DVL3, CARS1, ARHGEF12, PKN1,
AKIRIN1, TSPAN4, PDE4D, ALG1L2, EBNA1BP2, CFAP57, WDR37, TTC23L, STAT1, RPL37, ZC3H8, BLOC1S4, RIC8B, IL17RD, ZDHHC4, PAXBP1, CRYL1, TSSC4, SNF8, PPIL3, NIF3L1, MSANTD2, COPS9, TMEM216, EHD3,
CAPN14, ASB1, TXNDC17, PPM1G, KIAA0753, PLEKHG2, PIBF1, PEX6, DIS3, ZNF410, RPL26L1, RAPGEF3, MAN2C1, CSRNP1, DBNL, RGL2, SLC16A3, MLX, ME2, ARHGEF1, ALOX5AP, LSM5, LRRC32, AVL9, CHCHD5,
ASAP1, YWHAB, DELE1, YRDC, SH3BP2, EXOSC4, C1orf122, CTTN, YBEY, TMSB10, PRKAA1, PHB2, MCM3AP, MACF1, KHDRBS1, POLR2J, ARF4, WDR35, DYNLT2, SNRPD1, PRKD2, KCTD5, ERMARD, TPM3, RNPEP,
ITGB1, GPX1, CCDC137, LEMD2, TOP3A, SMCR8, SEMA6B, PTPRB, ZNF596, PPP4C, POLR2J2, KLHL9, CD33, APPL2, TRAPPC10, SNRNP200, SHQ1, TSPAN31, MTMR9, FSIP1, GGACT, ZNF799, UBE3B, LYSET, SIRT3,
SECISBP2, PSMD13, MOAP1, ZNF670, ZFP64, WDR24, PIK3C3, PACS1, COX7C, TAF13, PGS1, FANCL, ZBTB45, ATG16L1, MYL12B, MOCS3, DPM1, SIGLEC15, GIMAP8, EXOC1, CGGBP1, C3orf38, NUTM1, NOP10, ZC3H10,
PSORS1C2, PSMD6, EPN1, ZNF655, PRKAB1, OTUD7B, AURKAIP1, RASIP1, FBXL13, ARMC10, TMBIM6, SLC16A6, RARS2, ORC3, IMPA1, ECHDC1, DUSP6, CYP4V2, CDKN2AIP, CD44, ARSG, ADPRS, ULK4, TRMT6, MCM8,
GTF2H3, FAM120B, EIF2B1, VAMP5, USP33, TRIM26, SNRPB, SMIM43, NAXD, CD69, TFIP11, ZNF136, ZMAT3, GRAPL, ATP6V0D1, TSLIG1, XRCC5, SLC16A5, RIPOR1, RBBP4, ZNF512, SHC1, RPS27, BATF2, TPRG1L,
INKA2, ING4, FADD, DDX20, ARK2N, CAP1, ANKRD40, NCALD, EIF3K, CYFIP1, ARPC1A, STAT5A, SCARF1, PDCD2, NDFIP2, LEPROTL1, GNG10, FAM50B, WDR74, SCO1, PABPC4, FUCA2, CHST2, ADPRM, NCK2,
C1orf74, SDCBP2, RXFP4, RIOK1, MAPKAPK5, KLHL6, DDT, CAGE1, SDHAF3, SNRPB2, RAE1, MAPK1IP1L, CYREN, ACBD3, ZSCAN12, TTC21B, TOPBP1, TF, RPL38, RMDN1, NMNAT1, LZIC, ARL6, ARHGAP27, TMEM230,
NCBP2AS2, NCBP2, MYBBP1A, IPO7, TM9SF3, SLC4A2, RRP15, CDK5, TRMT112, PRDX5, PIGM, C5orf63, TFPI, PLEKHG1, MARS2, CARD8, ADRM1, METTL25B, RALB, ISG20L2, CANT1, ZNF7, UBL7, TFB2M, STARD3,
SRGAP2B, PIK3CG, MTRNR2L8, ISY1-RAB43, ISY1, RUMY4, CNST, TBC1D16, ZWILCH, SAP30BP, RSRP1, RPL4, RMND1, RECQL5, MTHFD2L, DCPH1, AMDHD2, UQCRH, RB1, RASGRP3, LRRC41, FGR, DDTL, ZAP70, PIGBOS1,
PIGB, ENDOV, DCAF4L1, TOR4A, SNX25, RIMBP3, DNAJB14, DDX46, CFAP97, CDK11B, SEC63, RFX3, OPRD1, KIF3B, GPR107, GALK2, DPYSL2, COPS2, BCAR1, ZZZ3, RCAN1, OAS3, NIBAN2, HCLS1, EMC8,
COX4I1, PRPF19, ADSL, SFSWAP, ERN1, TRIP13, SLAMF1, PLCL2, IL16, ERBIN, BRD9, TMEM154, TFB1M, SULT1C4, PPID, EIF3D, EFR3B, C6orf89, BIRC6, RPL12, RIMBP3C, RIMBP3B, LRSAM1, EIF2AK4, CSGALNACT2,
SYNJ2, SPPL2A, SCAND1, PTPN9, NUDCD3, LXN, CTSK, ARHGAP30, TIGD1, EIF4E2, DEPDC5, SLCO2B1, ZNF442, YIPF3, WDR90, VPS25, SKI, POLR1C, FAM149B1, ECD, TFEC, ELOA, DPY19L3, TMEM182, PGAM5,
SLC67A2, LLPH, INAFM2, WASL, TTC14, TEX10, SLC2A13, SLC25A32, SEC24A, RPS6, PIEZO1, MYCT1, ING5, HHEX, DCAF13, FUT1, DUSP4, PCM1, LTN1, GATAD1, ACTR3, TMC8, ODC1, SRGAP2, SHC4,
RUMY1, NKIRAS2, HBA2, DNAJC7, MICU2, CHD3, HIGD2B, BBS4, TGIF2, SURF6, GAPVD1, DAGLB, TRIM35, RMND5B, PTK2B, NGRN, DBN1, TAF10, SLC45A3, ZSWIM8, ZNF530, PPIL2, CYBC1, TPT1, PIK3CD,
HNRNPF, AKAP10, ZNF696, TSSK6, NDUFA13, FAM32A, CNPPD1, RAPGEF6, ICAM1, TCF4, DAXX, TLN1, RER1, MORN1, DCAF12, CREB3, SWSAP1, SLC22A15, GGA1
